microRNA set: NUTF2
Species: Homo sapiens
Database: miEAA, miRTarBase mature

microRNAs (14):
hsa-miR-1301-3p, hsa-miR-193b-3p, hsa-miR-19b-3p, hsa-miR-203a-5p, hsa-miR-203b-3p, hsa-miR-2113, hsa-miR-2681-3p, hsa-miR-3658, hsa-miR-4282, hsa-miR-5010-3p, hsa-miR-548av-3p, hsa-miR-548g-3p, hsa-miR-5701, hsa-miR-96-3p
